Organism: Mus musculus
Source: miEAA, GO Annotations indirect mature

microRNAs (5):
- mmu-miR-5098
- mmu-miR-129-5p
- mmu-miR-3086-3p
- mmu-miR-1930-5p
- mmu-miR-5116

microRNA set: modification-dependent protein catabolic process (GO:0019941)
